Transcription factor: ZNF34 (zinc finger protein 34)
Species: Homo sapiens
Database: ChEA3 tissue library, innate immunity
Content: genes co-expressed with the factor in samples of this tissue

Co-expressed genes (300):
RP11-366M4.15, RP11-368M16.3, Z98941.1, AL355480.3, GRK1, RPL21P28, CCDC197, TRGV1, TPM3P6, IGBP1P4, PDZK1P1, PSMC1P9, SNRPEP5, CYP4Z2P, MSX2P1, KRT18P63, IGHV3OR16-8, RP11-812E19.9, RP11-123C21.1, PHACTR2P1, RP11-81H14.4, COX6CP14, RP11-428G5.4, RP11-801G16.2, SPDYE14,
SLC6A19, MTND4LP22, RP1-197J16.1, OR2H4P, ACTRT1, ATP6V0E1P3, RPL23AP92, RP11-511B7.1, IGHV3-57, TRAJ4, RP11-73E17.3, TRAJ3, AMELX, MTND2P2, MTND1P32, ZNF534, MARK2P9, RP5-967N21.7, MTND4P26, OMP, RP11-111F5.6, MTND3P10, RPL9P2, TVP23BP1, CTD-2323K18.2,
MTND4P9, RP11-874G11.1, NF1P11, MTND2P32, SFRP5, RPL7P61, AF186192.5, KRTDAP, AK3P3, RP11-480G7.2, OR1J1, RP11-90O23.1, AC098614.1, AC073410.1, MTND4LP14, RP11-815I9.5, RPS4XP10, GZMH, NF1P6, MTCO3P43, IGHV3-71, RP11-304C12.4, GAPDHP39, SPDYE8, RP11-20L24.1,
AC008850.3, RPS20P4, ERVFRD-3, SERPINA5, OR2AG2, MTND5P26, MYH8, CH17-212P11.4, BTBD6P1, AC064850.4, HMGN1P36, ZNF763, RP11-681N23.1, BMS1P21, RPS7P4, RP4-566D2.1, RP11-101E5.7, RPL17P26, DCAF4L1, ZNF730, CATSPER3, IGFL3, AC010677.5, MROH5, OR1R1,
CDH12P2, DPY19L2P1, TRAJ33, RP11-472I20.5, RP11-16L9.1, WRAP73, SLC5A8, IGKV2-24, HNRNPMP1, TRAJ22, IL12RB2, GUSBP5, TRAJ42, CD8B, CXADRP3, IGHV3-7, DHX35, BUB1B-PAK6, PSTK, TRAJ32, RP11-335G20.7, ECEL1P2, ZSCAN9, RP11-104G3.7, ST13P2,
HCG4, OLIG3, INTS4, RP11-744K17.8, TRAV5, THAP9, SERPINB5, USP9YP3, CCDC157, PORCN, TRMT2A, POLDIP3, HNRNPA1P50, RAB41, SPOUT1, MTCO2P2, ZNF16, VPREB1, RPS4XP14, C11orf16, C1orf146, CD3D, EOMES, AC083899.3, NPM1P30,
NPM1P18, ANTXRL, RP13-638C3.6, PRF1, ZNF565, RP11-289K10.1, TAFA1, NHLRC1, IGHV3-64, RP11-505K9.4, HMGB1P31, RP11-615J4.4, RP1-228P16.7, RP11-90P5.1, RP11-20I23.1, EMID1, FTH1P22, RP11-627K11.3, RP11-813P10.1, POM121L7P, ERICH5, RPL12P11, BNIP3P10, ERVFRD-1, HSPE1P11,
RP11-471L13.3, VPS51, KRT18P40, AC125238.3, CTD-2272D18.2, TAS2R40, AF121897.4, LL22NC03-84E4.13, AC006499.3, RARRES2P10, AC007327.6, RP11-169K19.1, OR1N2, TRBV8-2, RP11-613H2.1, RP11-810H18.1, YWHAEP3, ZNF652P1, RP5-827A12.2, COX5BP8, OR11J5P, MS4A8, RP11-98H4.4, RP11-928F19.3, CHAT,
GUCA1B, STX8P1, RP11-120I21.3, CARD18, PAIP1P1, GTF2IP23, PRSS40A, UBE2V2P2, RPS19P3, AC018442.1, RP11-556O9.4, GLMN, RPS24P8, EXOG, RPS21P1, ERVV-2, SAAL1, DNAJC19P4, RP11-32P22.1, XCR1, PPY, RANP8, RP11-294C11.10, NACA2, RP11-57C19.6,
ART2P, KLRA1P, MUC17, RP11-432B6.3, KCNJ18, CLEC1A, RP11-819M15.1, GLYAT, PPP1R12BP1, CT476828.11, CT476828.22, ANTXRLP1, TRGJP1, LAMTOR5P1, CTC-329H14.1, RP11-324J13.3, CTB-133G6.1, PTTG2, OR7E126P, ACTG1P17, HMGN2P17, THEMIS3P, IQUB, SNX5P1, SRP68P2,
BTF3P13, ZNF69, PSPC1P1, CTA-313A17.3, XXBAC-B562F10.11, TAS2R31, FBXO27, CTD-2651B20.4, RPL13P4, ZNF676, ZNF257, RP11-466C23.5, CENPVL1, RP11-141O19.1, CTD-2345M20.2, RP11-630I5.1, HMBS, OR6K1P, PRPH2, FDXACB1, EIF2D, ST8SIA6, YWHABP2, CYCSP42, KRT8P44,
GS1-124K5.12, MTCYBP3, BTBD18, COQ5, CTD-2244C20.1, GJD4, ZNF77, HMGN2P11, STXBP4, EIF4BP3, KRT8P26, KLRG1, ACTG1P14, CD3G, RP11-807C20.2, RP1-149A16.16, RP11-1023L17.2, PSMD8P1, TRGV9, GOLGA8IP, NPM1P17, CNBP, BEND3, ATP5F1AP7, ASTE1
